Organism: Saccharomyces cerevisiae
Source: YeastCyc, ConsensusPathDB

Genes (7):
HIS6 HIS7 HIS5 HIS3 HIS2 HIS1 HIS4

Pathway: histidine biosynthesis
